# negative regulation of follicle-stimulating hormone secretion

Organism: Homo sapiens
Source: Gene Ontology annotations
Aspect: biological process
Evidence codes: IEA electronic annotation; IPI physical interaction; NAS non-traceable author statement

Any process that stops, prevents, or reduces the frequency, rate or extent of the regulated release of follicle-stimulating hormone.

Genes annotated directly (3):
- INHBB (inhibin subunit beta B): involved in, IPI with INHA PMID:3122219
- INHA (inhibin subunit alpha): involved in, NAS PMID:3267209; IEA
- INHBA (inhibin subunit beta A): involved in, NAS PMID:3267209

Identifier: GO:0046882
Synonyms: down regulation of follicle-stimulating hormone secretion; down-regulation of follicle-stimulating hormone secretion; downregulation of follicle-stimulating hormone secretion; negative regulation of follicle stimulating hormone secretion
Parent terms: is a negative regulation of gonadotropin secretion; is a regulation of follicle-stimulating hormone secretion
Regulates: negatively regulates follicle-stimulating hormone secretion
